# Pycnodysostosis

Organism: Homo sapiens
Source: Orphanet rare diseases and associated genes

Pycnodysostosis is a genetic lysosomal disease characterized by osteosclerosis of the skeleton, short stature and brittle bones.

Associated genes (1):
- CTSK (cathepsin K): disease-causing germline mutation(s) (loss of function), PMID:21569238

Identifier: ORPHA:763
Parent terms: is a Syndromic craniosynostosis; is a Osteopetrosis and related disorders; is a Lysosomal disease
